GSK3A (glycogen synthase kinase 3 alpha)
Homo sapiens, PTMsigDB

Category: kinase substrate sites curated by PhosphoSitePlus

Substrates and sites (35):
- AKT1 (AKT serine/threonine kinase 1): T312
- ANKRD28 (ankyrin repeat domain 28): S1007
- BCL2L1 (BCL2 like 1): S62
- BCL3 (BCL3 transcription coactivator): S402; S406
- CCNE1 (cyclin E1): T395
- CD274 (CD274 molecule): S279; S283
- CDKN1A (cyclin dependent kinase inhibitor 1A): T57
- CTNNB1 (catenin beta 1): S37; S33; T41
- DES (desmin): S32; S28
- DPYSL2 (dihydropyrimidinase like 2): S518
- FBXL20 (F-box and leucine rich repeat protein 20): T417; S251; S255; S139; S425; S143; S421
- GPSM3 (G protein signaling modulator 3): S35
- GRB14 (growth factor receptor bound protein 14): S362; S358; S423; S419; S366
- GSK3A (glycogen synthase kinase 3 alpha): Y279
- IKZF3 (IKAROS family zinc finger 3): S378
- IL17RA (interleukin 17 receptor A): T780
- IRF3 (interferon regulatory factor 3): T180; S123; S173
- LRP6 (LDL receptor related protein 6): S1544; S1490; S1607; T1572
- MAFA (MAF bZIP transcription factor A): S61; T57; S49; T53
- MAPT (microtubule associated protein tau): T231; S396; S404; S262; S235
- MITF (melanocyte inducing transcription factor): S298
- MYC (MYC proto-oncogene, bHLH transcription factor): T58
- NBR1 (NBR1 autophagy cargo receptor): T586
- NCOA3 (nuclear receptor coactivator 3): S509; S505
- NDRG1 (N-myc downstream regulated 1): S362; S342; S352
- NIFK (nucleolar protein interacting with the FHA domain of MKI67): S230; T234
- OSBP2 (oxysterol binding protein 2): S762; S766; S768; S763
- PKD2 (polycystin 2, transient receptor potential cation channel): S76
- PPARA (peroxisome proliferator activated receptor alpha): S280
- PRKAA1 (protein kinase AMP-activated catalytic subunit alpha 1): T490
- RICTOR (RPTOR independent companion of MTOR complex 2): T1695
- STAT2 (signal transducer and activator of transcription 2): S393; T385; S381
- STAT3 (signal transducer and activator of transcription 3): S727; T714
- STMN3 (stathmin 3): S60
- UNG (uracil DNA glycosylase): S64; T60
